Organism: Homo sapiens
Source: Harmonizome dataset DisGeNET Gene-Disease Associations
Set type: disease
Association: gene-disease associations curated from genetic association studies
Measurement: genetic association by data aggregation from genome-wide association and other genetic association studies

Genes (92):
- ABCB1 (ATP binding cassette subfamily B member 1)
- ACE (angiotensin I converting enzyme)
- ADORA2A (adenosine A2a receptor)
- ADORA3 (adenosine A3 receptor)
- AKT1 (AKT serine/threonine kinase 1)
- APOE (apolipoprotein E)
- ARRB2 (arrestin beta 2)
- BDNF (brain derived neurotrophic factor)
- BID (BH3 interacting domain death agonist)
- CHRM1 (cholinergic receptor muscarinic 1)
- CHRM2 (cholinergic receptor muscarinic 2)
- CNR1 (cannabinoid receptor 1)
- COMT (catechol-O-methyltransferase)
- CRYZ (crystallin zeta)
- CYP17A1 (cytochrome P450 family 17 subfamily A member 1)
- CYP1A2 (cytochrome P450 family 1 subfamily A member 2)
- CYP2B6 (cytochrome P450 family 2 subfamily B member 6)
- CYP2D6 (cytochrome P450 family 2 subfamily D member 6 (gene/pseudogene))
- CYP3A4 (cytochrome P450 family 3 subfamily A member 4)
- CYP3A5 (cytochrome P450 family 3 subfamily A member 5)
- CYP4F3 (cytochrome P450 family 4 subfamily F member 3)
- DBH (dopamine beta-hydroxylase)
- DECR1 (2,4-dienoyl-CoA reductase 1)
- DISC1 (DISC1 scaffold protein)
- DLGAP2 (DLG associated protein 2)
- DPP6 (dipeptidyl peptidase like 6)
- DRD1 (dopamine receptor D1)
- DRD2 (dopamine receptor D2)
- DRD3 (dopamine receptor D3)
- DRD4 (dopamine receptor D4)
- ERBB4 (erb-b2 receptor tyrosine kinase 4)
- ESR1 (estrogen receptor 1)
- ESRRB (estrogen related receptor beta)
- F2R (coagulation factor II thrombin receptor)
- FUZ (fuzzy planar cell polarity protein)
- GABRB2 (gamma-aminobutyric acid type A receptor subunit beta2)
- GABRG3 (gamma-aminobutyric acid type A receptor subunit gamma3)
- GCH1 (GTP cyclohydrolase 1)
- GDNF (glial cell derived neurotrophic factor)
- GFRA2 (GDNF family receptor alpha 2)
- GLI2 (GLI family zinc finger 2)
- GNB3 (G protein subunit beta 3)
- GPX1 (glutathione peroxidase 1)
- GRIN2B (glutamate ionotropic receptor NMDA type subunit 2B)
- GRK6 (G protein-coupled receptor kinase 6)
- GSK3B (glycogen synthase kinase 3 beta)
- GSTK1 (glutathione S-transferase kappa 1)
- GSTM1 (glutathione S-transferase mu 1)
- GSTP1 (glutathione S-transferase pi 1)
- GSTT1 (glutathione S-transferase theta 1)
- HAMP (hepcidin antimicrobial peptide)
- HPGDS (hematopoietic prostaglandin D synthase)
- HSPG2 (heparan sulfate proteoglycan 2)
- HTR1F (5-hydroxytryptamine receptor 1F)
- HTR2A (5-hydroxytryptamine receptor 2A)
- HTR2C (5-hydroxytryptamine receptor 2C)
- HTR3A (5-hydroxytryptamine receptor 3A)
- HTR6 (5-hydroxytryptamine receptor 6)
- LRP2 (LDL receptor related protein 2)
- MAOA (monoamine oxidase A)
- MAOB (monoamine oxidase B)
- MCF2L (MCF.2 cell line derived transforming sequence like)
- MTNR1A (melatonin receptor 1A)
- MTNR1B (melatonin receptor 1B)
- NOS1 (nitric oxide synthase 1)
- NOS3 (nitric oxide synthase 3)
- NQO1 (NAD(P)H quinone dehydrogenase 1)
- NR4A1 (nuclear receptor subfamily 4 group A member 1)
- NRG1 (neuregulin 1)
- NRXN1 (neurexin 1)
- PAH (phenylalanine hydroxylase)
- PDE4B (phosphodiesterase 4B)
- PGP (phosphoglycolate phosphatase)
- PIP4K2A (phosphatidylinositol-5-phosphate 4-kinase type 2 alpha)
- PIP4K2C (phosphatidylinositol-5-phosphate 4-kinase type 2 gamma)
- PITX2 (paired like homeodomain 2)
- PPARG (peroxisome proliferator activated receptor gamma)
- PPIG (peptidylprolyl isomerase G)
- PRKCD (protein kinase C delta)
- PRL (prolactin)
- RGS9 (regulator of G protein signaling 9)
- SLC18A2 (solute carrier family 18 member A2)
- SLC6A11 (solute carrier family 6 member 11)
- SLC6A3 (solute carrier family 6 member 3)
- SLC6A4 (solute carrier family 6 member 4)
- SLCO6A1 (solute carrier organic anion transporter family member 6A1)
- SOD2 (superoxide dismutase 2)
- TAAR5 (trace amine associated receptor 5)
- TAF1 (TATA-box binding protein associated factor 1)
- TBC1D9 (TBC1 domain family member 9)
- TNF (tumor necrosis factor)
- TOR1A (torsin family 1 member A)

Gene set: Tardive Dyskinesia
the involuntary movements are tardive, meaning they have a slow or belated onset (Human Phenotype Ontology, HP_0040141)
Link: https://www.disgenet.org/browser/0/1/0/C0686347
